Set: BHT101
Species: Homo sapiens
Database: Harmonizome dataset DepMap CRISPR Gene Dependency
Link: https://depmap.org/portal/cell_line/ACH-000191
Set type: cell line
Association: gene-cell line associations by sensitivity of cell line to gene knockdown
Measurement: relative cell proliferation

Genes (763):
LTBR, TATDN1, PCBD1, STRA8, ZC3HAV1L, BCL3, C12orf57, DCAF12, MTSS1, BCL2L14, APOLD1, RNF139, TEKTIP1, LRSAM1, HNF4G, MXD3, ZHX1, PLEKHG5, CSTL1, DNAAF19, CPTP, ATP6V0A4, GZF1, TERT, MAGEA8,
CDIP1, RELB, TYW2, ELMO3, COMMD9, CRYBA2, CRIP1, ING1, MORN1, TMEM52, STMP1, COL14A1, APTX, NMRK2, CNTNAP2, CRLF1, KLF6, GCC1, CORT, SCNN1A, GNB3, VWA1, HMOX2, RAB24, MAGEA6,
SRARP, HNRNPAB, PNCK, UBL4A, NTAQ1, NME1, GABRQ, RAB26, ALKBH4, SPG21, FOXA2, CORO7, PIP5KL1, ARHGAP1, RAB19, EOLA2, ENOPH1, OTULIN, SLC51A, ACSF2, CHD7, TMEM41A, UIMC1, CYBA, MZB1,
NAA80, FNDC3B, HNF1A, AANAT, PAQR4, TMEM82, FGD6, LSMEM1, ZNF185, BHLHA15, FAM110D, GLT6D1, WNT4, SELENOS, USP6NL, CHUK, PRKCZ, FYRD1, RENBP, FBXL22, VAMP7, PRRG3, MIB2, TEAD4, MIF4GD,
SPAG9, CALML6, TSSK6, ZCCHC17, DHRS7B, L1CAM, CLDN16, TMEM240, RRP1B, PHF7, NHEJ1, PNPLA2, COMMD2, TMEM187, C8orf58, C5orf24, CLK1, TRMT2A, FAM193B, TIGD5, HSD11B1L, MDK, WASHC5, APRT, APMAP,
TSPAN17, HES2, PAPOLA, RBP5, BORCS5, TBC1D5, FRAT1, BLTP3A, TMEM130, CLDN9, SLCO4A1, KREMEN2, PSAP, GLT8D1, CHRM4, LEP, RBBP8NL, BTNL3, LRIG2, TPD52L2, AGBL3, BRICD5, TPM4, GLIS2, CRYGN,
FATE1, ZNF696, TFPT, SHARPIN, TRIB1, MMP23B, C17orf67, NAGPA, DVL2, EOLA1, MAP2K1, CYP11B1, TUSC2, MLF2, NMRAL1, DCAKD, CEP104, KCNIP2, EMC8, TCFL5, PLEC, ACAP3, PIDD1, DNASE1L2, PHF13,
PPM1K, P2RX2, NAV2, FBXL19, TCHP, LRRC23, RBM5, SETD4, PIGZ, SSR4, GALK1, MROH6, KIF15, DDIT3, LAMB1, DVL1, PRSS27, CNOT12, ZNF789, IL9R, ATP2B3, CCNL2, NIPAL3, GBA1, WDR62,
PPIB, PGRMC2, JAK1, ARL8B, DGAT1, STX7, AMFR, C3AR1, CFAP299, PCDH17, BRAF, CNGA2, ZFP41, PEX10, IDS, NPDC1, RABL2B, CYP46A1, MMP25, RNF14, DEPTOR, ARF5, PDLIM7, TMEM119, MRFAP1,
GZMM, UBXN1, KLRG2, RAB9A, HDGF, GPC2, MFF, USP38, TNFRSF12A, SPHK2, GPR162, PITX1, APBB2, DCUN1D2, PNPLA8, SCPEP1, CEP95, VENTX, AARD, ATN1, TRIOBP, CFAP97D1, SCX, HOXB6, MRGPRX1,
IFT38, SCARB1, AP1M1, CYS1, NPC2, IL6R, KLHDC4, CAPN10, DRD4, COMMD3, CD80, MAP2K2, GNAT1, EEF1D, C8orf76, ARHGEF11, CYP3A7, TRIM39, UBE3C, TANGO2, ADIRF, ARHGAP9, RTN3, USH1G, RABEPK,
FKBP2, VPS39, DERA, TRAPPC9, IL17C, DUOX1, BCAP31, SNX4, ABCD1, TSPAN31, CHRNA4, KLHL21, SEPTIN11, ENPP7, FBRSL1, AKR7A3, H4C16, SRI, KCNK9, CIMAP1B, NAPRT, HCFC1R1, MTMR4, KCTD8, OTUD3,
NPC1, PIEZO1, SETD1B, PYCR1, SNX21, LMF2, VWCE, NADK, FAM174C, SPMIP4, ANKRD40, LUC7L, GARIN1A, MTARC1, KCNA10, MTPN, ZDHHC8, DRAM1, EMC6, ZNF446, ZFYVE26, THBS3, HEATR5B, ABCB8, GLRA1,
EPHA7, DOK3, PHYKPL, HTR7, MAPK1, BCL2L2, NOXO1, FBXO31, YOD1, VGLL3, TIPE1, FRG2B, RBM47, AMDHD2, GNG13, RCVRN, GGA1, SNAI3, VMAC, HM13, TCTN1, AVPR2, SAFB2, NSD2, PUSL1,
SDC1, PLOD1, CNTF, ST14, BIN3, PLXNB3, EGR4, RASA4B, SPMAP2L, SNX5, ARRDC1, ELL3, PPP2R5E, CASZ1, CYB5D1, SLC17A8, PLPPR3, CD151, SEPTIN12, SLC66A1, DSTN, JOSD1, SAMD14, VAMP3, ESPN,
RNF222, TMEM208, CXCL5, RUFY1, CSRNP1, PDIA4, HCRTR2, MBLAC1, LUC7L2, SLC6A13, UBE2J2, RHOG, IFT140, TPD52L3, SPCS1, IKBKB, C1orf159, ZNF142, NAPB, DNPEP, CCDC22, FAM131C, GXYLT2, CSAG1, ZNF205,
PVRIG, SZRD1, YIPF3, GIGYF1, GGNBP2, TLCD1, CHAMP1, RNF223, LRRN4CL, SEPHS1, ANGPTL7, MYO1H, GPIHBP1, NBR1, PGLS, CLDN18, BICDL2, H1-0, TRAF4, CNKSR3, PRR7, DNPH1, EXOC3L1, BTBD18, CSKMT,
MYO19, MED23, TM7SF2, NR0B2, GLO1, HNRNPUL1, TMEM223, SIGLEC9, DGCR6, KIFC1, SEPTIN2, SPNS1, AP1G1, BOD1, ZNF79, AFAP1L1, CFAP73, PRKAB1, PIMREG, GLI4, SPACDR, CCL27, VTN, CCNDBP1, PEBP1,
SIRT4, BRI3, ZBTB47, TREX2, PHF1, MBTD1, SS18L1, C1QB, ZNF212, TSACC, SLC12A9, DDX19A, HES6, C2CD4D, IQCF1, ATAD3A, AMDHD1, CCDC38, USF2, FNDC10, H1-1, MXRA8, PHLDA1, GP1BB, LRRC10B,
PAQR6, GALNTL5, FAAP20, LRRC45, CRELD2, GID4, LSM1, ALDOC, IRF2, ARMC10, IPO5, TRIM50, PALM, HRH3, HSP90AA1, MED15, RNF39, PDCD6, BBLN, SLC17A9, MAPK1IP1L, ZNF132, MACROD1, TRIP11, CAMSAP1,
BORCS8, MFSD11, ARID3C, UBL4B, ANKRD16, NANOS3, B4GALNT4, GPR179, CCDC74B, SELENOI, RAB37, IFI35, PYGL, SPOCK1, CLDN6, CASP9, NPHP4, GPR6, BCL2L12, SAMD10, ST3GAL3, IL12A, AMBN, PIGS, SRSF9,
MATK, PXMP2, TMEM95, PPID, METTL25B, ABHD14A, AP3D1, DET1, ESRP2, ZNF337, TECR, FAM47E, PFKFB4, SMIM1, LHFPL6, CERS2, SUGP2, OC90, UBALD1, COMMD4, UAP1L1, EME2, NAGLU, NTMT1, BAIAP2L1,
RAC3, LRATD2, SLC35E2B, MARCKSL1, BID, FITM2, TEPSIN, B3GALT4, TRADD, NTN3, RITA1, NRBP2, TPPP3, GPR142, TOR4A, OR2AE1, OR4D6, ZNF687, ADGRF1, SLC26A5, SHISA4, FLOT1, PCNX3, CABLES2, PNRC2,
POLH, TXNDC15, USP21, CMC4, CYP27B1, GNB1, SLC25A33, RAB3A, ETV3, LYSMD1, PIN4, THAP5, SLC2A11, SALL3, NKX2-8, DGCR6L, IDE, DDI2, CUX2, TMEM138, MED13L, PCNX1, PARP1, PRR27, TRABD,
DBP, OSBPL8, VSIG10L, LRRC75B, FSCN2, ZNF346, DNAJC13, PODXL, PTGES2, H3-3B, GRAMD2A, SLC25A10, TFAP4, PTRH2, HES3, DPYSL4, WRNIP1, SUMO1, CXCL6, PROB1, MSS51, PTPN6, BORCS6, ANKRD17, PTDSS1,
FBXL6, CXCL1, MATCAP1, FAM131A, GPAA1, FOXP1, PEX26, BCAN, CCL19, PEX5, CCDC6, UFSP1, FYTTD1, NOXA1, KXD1, ZC3H3, MATR3, IGFN1, C4orf46, SAMD4B, NME2, STK11, PRSS1, LCN2, CLK3,
PTBP3, SLC23A1, CCDC27, FBLIM1, PLEKHN1, NPL, YPEL4, AHNAK, STAT3, ZNF688, DPCD, LAMB4, RAB18, PLCD1, OCRL, TNNT2, PGAM5, TMEM50B, SLC38A12, SLC60A1, CCNB1IP1, CTXN1, KLC3, OR2Y1, HSPB9,
ZDHHC19, XXYLT1, RBL1, RIPPLY3, CIAO2A, TRIM65, THOC6, MPHOSPH6, OSBPL7, IFT22, SREBF1, WDR47, FANCD2OS, TMTC4, SYT7, LYPD2, ASH2L, VPS4B, ATAD3C, AARSD1, KCNA1, TAGLN2, PPM1J, PHETA1, SLC9A3,
CYB5B, HLA-DMA, RHPN1, RDM1, IRAG1, HTR6, SPATA21, ULBP3, PLEKHA5, JUND, MDC1, MNT, TTLL1, APOBEC1, TNFRSF8, MAGEA11, SH3BP5L, ZAP70, DPH2, CCSER1, PHLDA2, SFXN5, TSPAN4, TMBIM1, GATA5,
PLVAP, ARHGEF16, GATAD2A, ATP6V1G2, STIMATE, SLC25A24, EIF4A2, KPNA2, ALCAM, CDK3, OLFML3, DHX57, H2AJ, FOXH1, SLC25A2, H2BC18, SELENOH, CHFR, FXYD1, LCN6, INHBE, PHF23, HSP90AB1, BGLAP, FBXW8,
ZNF213, CLCNKB, UCHL5, WHRN, SLC52A2, FBXO9, PEBP4, TRIM26, OGFR, ZNF653, NSDHL, HACD2, TENT4A
